Organism: Rattus norvegicus
Source: miEAA, GO Annotations indirect mature

microRNAs (6):
- rno-miR-138-5p
- rno-miR-140-5p
- rno-miR-200a-3p
- rno-miR-34a-5p
- rno-miR-93-5p
- rno-miR-9a-5p

microRNA set: chromatin silencing complex (GO:0005677)
